# acylglycerol acyl-chain remodeling

Organism: Homo sapiens
Source: Gene Ontology annotations
Aspect: biological process
Evidence codes: TAS traceable author statement

Remodeling the acyl chains of an acylglycerol, through sequential deacylation and re-acylation reactions, to generate an acylglycerol containing different types of fatty acid acyl chains.

Genes annotated directly: involved in, TAS (4):
- AWAT2 (acyl-CoA wax alcohol acyltransferase 2)
- DGAT2L6 (diacylglycerol O-acyltransferase 2 like 6)
- PNPLA2 (patatin like domain 2, triacylglycerol lipase)
- PNPLA3 (patatin like domain 3, 1-acylglycerol-3-phosphate O-acyltransferase)

Identifier: GO:0036155
Synonyms: acylglycerol acyl-chain remodelling; glyceride acyl-chain remodeling
Parent terms: is a acylglycerol metabolic process
Child terms with annotated genes: triglyceride acyl-chain remodeling (1)
